microRNA set: NRAS
Species: Homo sapiens
Database: miEAA, NPInter mature

microRNAs (58):
- hsa-miR-495-3p
- hsa-miR-182-3p
- hsa-miR-374b-3p
- hsa-miR-183-3p
- hsa-miR-30e-3p
- hsa-miR-518c-3p
- hsa-miR-200c-3p
- hsa-miR-3120-3p
- hsa-miR-302a-3p
- hsa-miR-550a-3p
- hsa-miR-922
- hsa-miR-485-3p
- hsa-miR-30a-3p
- hsa-miR-143-3p
- hsa-miR-522-3p
- hsa-miR-519c-3p
- hsa-miR-32-3p
- hsa-miR-3123
- hsa-miR-335-3p
- hsa-miR-25-3p
- hsa-miR-1256
- hsa-miR-1264
- hsa-miR-518f-3p
- hsa-miR-92a-1-5p
- hsa-miR-6088
- hsa-miR-1304-5p
- hsa-miR-767-3p
- hsa-miR-367-3p
- hsa-miR-2278
- hsa-miR-519a-3p
- hsa-miR-520c-3p
- hsa-miR-519e-3p
- hsa-miR-363-3p
- hsa-miR-1303
- hsa-miR-944
- hsa-miR-526a-5p
- hsa-miR-96-3p
- hsa-miR-877-3p
- hsa-miR-518d-3p
- hsa-miR-103a-2-5p
- hsa-miR-523-3p
- hsa-miR-3163
- hsa-miR-494-3p
- hsa-miR-16-1-3p
- hsa-miR-515-3p
- hsa-miR-518e-3p
- hsa-miR-4770
- hsa-miR-659-3p
- hsa-miR-519b-3p
- hsa-miR-92b-3p
- hsa-miR-218-1-3p
- hsa-miR-875-3p
- hsa-miR-664a-3p
- hsa-miR-3143
- hsa-miR-30d-3p
- hsa-miR-126-3p
- hsa-miR-144-3p
- hsa-miR-502-3p
